Experimental Neoplasms
Mus musculus, Rat Genome Database disease ontology annotations

Experimentally induced new abnormal growth of TISSUES in animals to provide models for studying human neoplasms.

Identifier: DOID:9002170
Synonyms: Experimental Neoplasm
Parent terms: is a disease of cellular proliferation; is a Animal Disease Models
Child terms with annotated genes: Ehrlich tumor carcinoma (3); Experimental Liver Neoplasms (169); Carcinoma, Lewis Lung (11); Experimental Melanoma (23); Experimental Leukemia (9); Experimental Mammary Neoplasms (294); Experimental Sarcoma (9)
Further genes annotated only to more specific terms: 439
Evidence codes: EXP inferred from experiment; IMP mutant phenotype; ISO sequence orthology

Genes annotated directly (93):
- Kif11 (kinesin family member 11): ISO from CTD PMID:17974955
- Mir497 (microRNA 497): ISO from CTD PMID:35066776
- Ahr (aryl-hydrocarbon receptor): ISO from CTD PMID:9496914
- Mir379 (microRNA 379): ISO from CTD PMID:28030816
- Rb1 (RB transcriptional corepressor 1): ISO from CTD PMID:27137931
- Lect2 (leukocyte cell-derived chemotaxin 2): ISO from CTD PMID:30453282
- Rela (Rela proto-oncogene, NFKB subunit): ISO from CTD PMID:20932960
- Txn1 (thioredoxin 1): ISO from CTD PMID:28574600
- Abl1 (Abl proto-oncogene 1, non-receptor tyrosine kinase): ISO from CTD PMID:19878872
- Stat3 (signal transducer and activator of transcription 3): ISO from CTD PMID:29507229
- Bcr (BCR activator of RhoGEF and GTPase): ISO from CTD PMID:19878872
- Bsg (basigin): ISO from CTD PMID:21165561
- Eno2 (enolase 2, gamma neuronal): ISO from CTD PMID:22613180
- Rictor (RPTOR independent companion of MTOR, complex 2): disease progression, IMP PMID:24244675
- Tnfsf10 (tumor necrosis factor (ligand) superfamily, member 10): ISO from CTD PMID:17767197
- Ddr1 (discoidin domain receptor family, member 1): treatment, ISO PMID:26719540
- AI480526 (expressed sequence AI480526): ISO from CTD PMID:34561789
- F2r (coagulation factor II thrombin receptor): ISO from CTD PMID:17374729
- Ctcf (CCCTC-binding factor): ISO PMID:21896759
- Cdh1 (cadherin 1): ISO from CTD PMID:27224422
- Ifna (interferon alpha complex region): EXP from CTD PMID:1674182
- Puf60 (poly-U binding splicing factor 60): ISO from CTD PMID:21435101
- Il12a (interleukin 12a): ISO from CTD PMID:17332360
- Pip5k1a (phosphatidylinositol-4-phosphate 5-kinase, type 1 alpha): ISO from CTD PMID:34755307
- Sparc (secreted acidic cysteine rich glycoprotein): ISO from CTD PMID:20164124
- Arnt (aryl hydrocarbon receptor nuclear translocator): ISO from CTD PMID:9496914
- Grep1 (glycine rich extracellular protein 1): ISO from CTD PMID:34652879
- Itgav (integrin alpha V): treatment, ISO PMID:20841470
- Ldha (lactate dehydrogenase A): ISO PMID:11085542
- Mapk7 (mitogen-activated protein kinase 7): ISO from CTD PMID:29507229
- Ifnb1 (interferon beta 1, fibroblast): ISO from CTD PMID:2297754
- Mir323 (microRNA 323): EXP from CTD PMID:28030816
- Trp63 (transformation related protein 63): EXP from CTD PMID:25739959
- Hif1a (hypoxia inducible factor 1, alpha subunit): ISO from CTD PMID:28574600
- Erbb2 (erb-b2 receptor tyrosine kinase 2): ISO from CTD PMID:14612517
- Mir376a (microRNA 376a): EXP from CTD PMID:28030816
- Mir495 (microRNA 495): ISO from CTD PMID:28030816
- Hgf (hepatocyte growth factor): ISO from CTD PMID:21273587
- Mir487b (microRNA 487b): ISO from CTD PMID:28030816
- Mir34b (microRNA 34b): ISO from CTD PMID:22113133
- Mir369 (microRNA 369): ISO from CTD PMID:28030816
- Nqo1 (NAD(P)H dehydrogenase, quinone 1): ISO from CTD PMID:21034357
- Ifng (interferon gamma): ISO from CTD PMID:15711825
- Mir381 (microRNA 381): ISO from CTD PMID:28030816
- Uri1 (URI1, prefoldin-like chaperone): ISO from CTD PMID:21397856
- Tob1 (transducer of ErbB-2.1): ISO from CTD PMID:12756225
- Pak1 (p21 (RAC1) activated kinase 1): ISO from CTD PMID:35066776
- Cdk4 (cyclin dependent kinase 4): ISO from CTD PMID:20932960
- Trp53 (transformation related protein 53): EXP from CTD PMID:12756225
- Arl6ip5 (ADP-ribosylation factor-like 6 interacting protein 5): ISO from CTD PMID:29545876
- Axl (AXL receptor tyrosine kinase): ISO from CTD PMID:26206560
- Rasal2 (RAS protein activator like 2): ISO from CTD PMID:34826200
- Il2 (interleukin 2): ISO from CTD PMID:1949363
- Igf2bp1 (insulin-like growth factor 2 mRNA binding protein 1): ISO from CTD PMID:37246217
- Hras (Hras proto-oncogene, GTPase): ISO from CTD PMID:11552296
- Pcna (proliferating cell nuclear antigen): ISO from CTD PMID:20932960
- Polr1h (RNA polymerase I subunit H): ISO from CTD PMID:16609701
- Mir654 (microRNA 654): ISO from CTD PMID:28030816
- Pcdh1 (protocadherin 1): treatment, ISO PMID:39047401
- Mapk15 (mitogen-activated protein kinase 15): ISO from CTD PMID:36425765
- Kras (Kras proto-oncogene, GTPase): ISO from CTD PMID:10813127
- Mir382 (microRNA 382): ISO from CTD PMID:28030816
- Il12b (interleukin 12b): ISO from CTD PMID:17332360
- Prnp (prion protein): ISO from CTD PMID:21265952
- Mir337 (microRNA 337): ISO from CTD PMID:28030816
- Isg15 (ISG15 ubiquitin-like modifier): ISO from CTD PMID:35506701
- Mir770 (microRNA 770): ISO from CTD PMID:28030816
- Ergic3 (ERGIC and golgi 3): ISO from CTD PMID:27588471
- Mir376b (microRNA 376b): ISO from CTD PMID:28030816
- Tnf (tumor necrosis factor): ISO from CTD PMID:12627504
- Mycn (Mycn proto-oncogene, bHLH transcription factor): ISO from CTD PMID:37246217
- Prl (prolactin): treatment, ISO PMID:26983879
- Stim1 (stromal interaction molecule 1): ISO from CTD PMID:27863410
- Mir433 (microRNA 433): ISO from CTD PMID:28030816
- Mir370 (microRNA 370): ISO from CTD PMID:28030816
- Spp1 (secreted phosphoprotein 1): ISO from CTD PMID:21852811
- Mir485 (microRNA 485): ISO from CTD PMID:28030816
- Mir431 (microRNA 431): ISO from CTD PMID:28030816
- Ccnd1 (cyclin D1): ISO from CTD PMID:20932960
- Ccr5 (C-C motif chemokine receptor 5): ISO from CTD PMID:35072892
- Vegfa (vascular endothelial growth factor A): ISO from CTD PMID:20376344
- Pou5f1 (POU domain, class 5, transcription factor 1): ISO from CTD PMID:35506701
- Mir758 (microRNA 758): ISO from CTD PMID:28030816
- Parg (poly (ADP-ribose) glycohydrolase): ISO from CTD PMID:33044785
- Ctnnb1 (catenin beta 1): ISO from CTD PMID:35066776
- Esrra (estrogen related receptor, alpha): ISO from CTD PMID:34524571
- Mir143 (microRNA 143): ISO from CTD PMID:28736328
- Hrh2 (histamine receptor H2): ISO from CTD PMID:6224980
- Usp39 (ubiquitin specific peptidase 39): ISO from CTD PMID:34822033
- Nras (Nras proto-oncogene, GTPase): ISO from CTD PMID:9205081
- Braf (B-Raf proto-oncogene, serine/threonine kinase): ISO from CTD PMID:28030816
- Trim47 (tripartite motif-containing 47): ISO from CTD PMID:31981573
- Hdac6 (histone deacetylase 6): ISO from CTD PMID:34524571
